Organism: Saccharomyces cerevisiae
Source: YeastEnrichr library PPI Hubs BioGRID 2018
Set type: interaction partners of the named gene

Genes (74):
ARB1, ASK1, BFR1, BRE5, CIC1, CRM1, DAP2, DHH1, DSN1, ECM29, EGD2, EIS1, ENP1, ERG13, GIS2, HRR25, HSP82, KRE33, LAS1, LSG1, MIS1, MRT4, NAB2, NMD3, NOC2,
NOC4, NOG1, NOG2, NOP7, NSA1, ORC1, PUF3, PWP2, RAI1, RDN37-1, RDN37-2, REI1, RIX1, RKR1, RLP7, RMP1, RPB3, RPC82, RPD3, RPF2, RPL16A, RPL2A, RQC1, RRP1, RRP12,
RRP15, RRP5, RVB1, RVB2, RXT3, SAM50, SCP160, SEG1, SET4, SLF1, SNL1, SRO9, SSB2, SSF1, STM1, TMA108, TMA46, TOM1, UBC, UBP3, URB2, VID24, WSS1, YGR130C

Gene set: RPL17A
